Organism: Homo sapiens
Source: Harmonizome dataset GWASdb SNP-Disease Associations
Set type: disease
Association: gene-disease associations by manual GWAS curation
Measurement: genetic association by data aggregation from genome-wide association and other genetic association studies

Genes (59):
- HLA-C (major histocompatibility complex, class I, C)
- THADA (THADA armadillo repeat containing)
- YAP1 (Yes1 associated transcriptional regulator)
- ERBB3 (erb-b2 receptor tyrosine kinase 3)
- HMGA2 (high mobility group AT-hook 2)
- LHCGR (luteinizing hormone/choriogonadotropin receptor)
- TRAF3IP2 (TRAF3 interacting protein 2)
- DENND1A (DENN domain containing 1A)
- CDK2 (cyclin dependent kinase 2)
- AOPEP (aminopeptidase O (putative))
- FSHR (follicle stimulating hormone receptor)
- INSR (insulin receptor)
- VCAN (versican)
- GPC6 (glypican 6)
- GRIK2 (glutamate ionotropic receptor kainate type subunit 2)
- ZBTB20 (zinc finger and BTB domain containing 20)
- NDFIP2 (Nedd4 family interacting protein 2)
- PPFIBP1 (PPFIB scaffold protein 1)
- LILRB4 (leukocyte immunoglobulin like receptor B4)
- SMAD3 (SMAD family member 3)
- GRIN2B (glutamate ionotropic receptor NMDA type subunit 2B)
- LINC00309 (long independently transcribed non-coding RNA 309)
- HS6ST3 (heparan sulfate 6-O-sulfotransferase 3)
- IFT81 (intraflagellar transport 81)
- NLRP13 (NLR family pyrin domain containing 13)
- ATP2A2 (ATPase sarcoplasmic/endoplasmic reticulum Ca2+ transporting 2)
- PRKN (parkin RBR E3 ubiquitin protein ligase)
- CFL1P1 (cofilin 1 pseudogene 1)
- OTOG (otogelin)
- KRT33A (keratin 33A)
- CLYBL (citramalyl-CoA lyase)
- LINC02389 (long independently transcribed non-coding RNA 2389)
- KCNJ6 (potassium inwardly rectifying channel subfamily J member 6)
- ST3GAL4 (ST3 beta-galactoside alpha-2,3-sialyltransferase 4)
- TECTB (tectorin beta)
- KIAA1217 (KIAA1217)
- DTX4 (deltex E3 ubiquitin ligase 4)
- RASGRF2 (Ras protein specific guanine nucleotide releasing factor 2)
- MSH3 (mutS homolog 3)
- AFAP1 (actin filament associated protein 1)
- NKAIN2 (sodium/potassium transporting ATPase interacting 2)
- MTAP (methylthioadenosine phosphorylase)
- FBXO42 (F-box protein 42)
- FRA10AC1 (FRA10A associated CGG repeat 1)
- MIR205HG (MIR205 host gene)
- NPAS2 (neuronal PAS domain protein 2)
- PIP5K1B (phosphatidylinositol-4-phosphate 5-kinase type 1 beta)
- RAD9B (RAD9 checkpoint clamp component B)
- GLI3 (GLI family zinc finger 3)
- FAM216A (family with sequence similarity 216 member A)
- KLHL32 (kelch like family member 32)
- SIX6 (SIX homeobox 6)
- SEM1 (SEM1 26S proteasome subunit)
- MAGI3 (membrane associated guanylate kinase, WW and PDZ domain containing 3)
- RNLS (renalase, FAD dependent amine oxidase)
- NLRP11 (NLR family pyrin domain containing 11)
- SCN8A (sodium voltage-gated channel alpha subunit 8)
- TCERG1 (transcription elongation regulator 1)
- ARHGAP20 (Rho GTPase activating protein 20)

Set: syndrome
A disease comprised of a group of signs and symptoms that occur together and characterize a particular abnormality. (Human Disease Ontology, DOID_225)
Link: http://jjwanglab.org/gwasdb/gwasdb2/gwasdb2/go_trait/DOID:225
